Gene list: slc4a7
Organism: Homo sapiens
Source: Harmonizome dataset GeneRIF Biological Term Annotations
Set type: biological term
Association: gene-biological term associations from literature-supported statements describing functions of genes
Measurement: association by literature curation
solute carrier family 4, sodium bicarbonate cotransporter, member 7. This locus encodes a sodium bicarbonate cotransporter. The encoded transmembrane protein appears to transport sodium and bicarbonate ions in a 1:1 ratio, and is thus considered an electroneutral cotransporter. The encoded protein likely plays a critical role in regulation of intracellular pH involved in visual and auditory sensory transmission. Alternatively spliced transcript variants encoding distinct isoforms have been described. [provided by RefSeq, Apr 2012] (NCBI Entrez Gene Database, 9497)

Genes (2):
SLC4A7, SLC4A4
